ELK4 (ETS transcription factor ELK4)
Homo sapiens, ChEA3 tissue library, colon

Content: genes co-expressed with the factor in samples of this tissue

Co-expressed genes (300):
LATS1, NIPBL, MYCBP2, ATF7IP, AKAP11, NSD3, KMT2A, SETX, VPS13C, ZC3H11A, SETD2, OTUD4, SCAF11, PRRC2C, DICER1, ATXN7, HIPK1, RFX7, RC3H1, UTRN, WDR26, CNOT6L, UBN2, PIK3CA, WNK1,
BOD1L1, KAT6A, BPTF, JMJD1C, NCOA3, TNRC6B, HELZ, TRIP12, USP24, MACF1, BMP2K, MAP3K2, BRAF, PIKFYVE, ZNF609, CBX5, KLF12, SOS1, NFAT5, EIF2AK2, SON, ASH1L, DENND4A, NHLRC2, ZNF318,
OTULIN, RAB3GAP2, TASOR, ITSN2, MED13, ASXL2, NSD1, YTHDC2, RC3H2, WDFY3, PSME4, BICRAL, BRD10, ZFC3H1, INO80D, ZNF652, ZKSCAN8, RASA2, SMAD4, BRWD3, MED13L, RESF1, HERC1, PURA, NR2C2,
DDX17, TBL1XR1, ERBIN, HIVEP1, MOB1B, MBNL1, NOTCH2, USP34, CELF1, FBXO11, SMG1, DGKH, DNAJC13, FNDC3A, DYRK1A, CHD9, LNPEP, RASA1, KMT2C, MDFIC, ZBED6, TNRC6A, DMXL1, ARFGEF1, WWP1,
HIVEP2, CBL, MYSM1, SMCHD1, UHMK1, PCNX1, ANKRD50, ARID2, KAT6B, USF3, UBE3A, RSF1, CCSER2, DDI2, MKLN1, BNIP2, RALGAPB, AGFG1, WAC, UBR5, ANKRD12, ZMYM4, RNF213, RAB11FIP1P1, ZNF117,
ZFYVE16, PAK2, USP32, SETD5, SP1, PUM2, STK17B, PBRM1, TRIM44, SNTB2, CLASP1, TMOD3, EPS15, RANBP2, BLTP1, SCAF8, CEP350, RB1CC1, GATAD2B, ARHGEF12, GSK3B, CRYBG3, DMTF1, EP300, KDM5A,
TBC1D9, KANSL1, EPG5, VCPIP1, ATM, SLC38A1, MTMR9, PAFAH1B1, GVINP1, MLLT10, MGA, MAP3K1, SECISBP2L, AFF4, INPP4B, CDK17, BIRC6, CREBBP, UBR2, ZNF106, STK4, SPEN, CERT1, QSER1, TOP2B,
FMNL2, MARCHF7, HIPK2, IPO8, TRIM33, SKIL, RUFY3, MTX3, NF1, BTAF1, EFR3A, FGD6, TASOR2, CEP68, POLK, PHACTR2, TAB2, UHRF2, ZDBF2, PCM1, KDM3B, BMPR2, PTBP3, LARP4B, ARID4A,
UBR4, RAB8B, ANKRD28, ZCCHC2, MAPK1IP1L, SOS2, CNTRL, NIN, KMT2E, SENP6, XRN1, RP11-632K20.7, CEP120, ZNF623, PIP4K2A, PTAR1, AGO2, KCTD20, USP25, ZC3H7A, SYNJ1, BBX, NCOA2, AHR, PARP14,
BLTP3B, RBPJ, SSR1, BCLAF1, NKTR, MOB1A, ZNF33A, RAPGEF2, MAP3K7, TPR, GRK3, CCDC50, ZNF236, RFX3, LIFR, CCDC88A, ZBTB38, LCOR, RCOR3, ARID1B, AP1G1, DMXL2, ADNP, SMG1P4, ZC3H12C,
PRKAR1A, CDC73, TNKS2, CEP85L, CLCC1, VPS13D, ITPR1, JAK1, CFAP97, TUT7, ATXN2, RP11-322D14.1, HIPK3, WASHC4, PDZD8, TLK1, ZDHHC17, PHF3, ZNF264, ZNF175, CBLB, SPG11, RO60, PHF10, UGGT1,
POGZ, ARHGAP21, CLOCK, TNRC6C, RBM26, TAOK1, CEP290, STRN, TMED8, ZBTB41, ZDHHC21, EXOC8, NCKAP1, KMT2D, PDE7A, ATF6, MON2, ECPAS, LRCH1, RIC1, ATRX, EEA1, AC007000.10, AC124914.3, RABGAP1L
